(1->6)-beta-D-glucan metabolic process
Nakaseomyces glabratus CBS 138, Gene Ontology annotations

The chemical reactions and pathways involving (1->6)-beta-D-glucans, compounds composed of glucose residues linked by (1->6)-beta-D-glucosidic bonds.

Identifier: GO:0006077
Synonyms: 1,6-beta-glucan metabolic process; 1,6-beta-glucan metabolism; beta-1,6 glucan metabolic process; beta-1,6 glucan metabolism
Parent terms: is a beta-glucan metabolic process
Child terms with annotated genes: (1->6)-beta-D-glucan biosynthetic process (2)
Aspect: biological process
Evidence codes: IGI genetic interaction; IMP mutant phenotype; ISA sequence alignment

Genes annotated directly (1):
- KRE9 (Kre9p): acts upstream of or within, IGI with SGD:S000003710 PMID:9748432; IMP PMID:9748432; ISA PMID:9748432

Further genes annotated to more specific terms (1):
- KNH1 (Knh1p)
